Disease: autosomal dominant Emery-Dreifuss muscular dystrophy 5
Species: Homo sapiens
Database: Alliance of Genome Resources disease annotations
Description: An Emery-Dreifuss muscular dystrophy that has material basis in an autosomal dominant mutation of the SYNE2 gene on chromosome 14q23.2.
Identifier: DOID:0070250
Synonyms: EDMD5; Emery-Dreifuss muscular dystrophy 5; SYNE2-related condition
Parent terms: is a autosomal dominant disease; is a Emery-Dreifuss muscular dystrophy
Evidence codes: IAGP association of genotype and phenotype

Associated genes (1):
- SYNE2 (spectrin repeat containing nuclear envelope protein 2): implicated, IAGP
